Organism: Homo sapiens
Source: ChEA3 tissue library, adipose
Content: genes co-expressed with the factor in samples of this tissue

Co-expressed genes (300):
C3orf85, UGT2B17, SPINK7, RP11-343C2.7, ALPI, CEACAM20, RP11-84A14.6, RP11-303G3.6, PPP1R2P1, CPLX3, GLUD1P6, HCG22, CYP4A26P, RP11-403I13.4, DPPA2P4, SLC39A12, CEP164P1, CTC-295J13.3, CTD-2285G11.1, RP11-403I13.9, DEFB109B, FAM25A, MRPL35P3, GRM5, RP11-672F9.1,
SIGLEC22P, ZNF705A, CLVS2, RP11-123K3.4, RP11-508N22.9, UBE2L2, RP11-382B18.5, GPR79P, RP11-404P21.9, LGALS9DP, RP11-433C9.3, RP11-15B24.3, GLUD1P2, OR52H2P, AC016582.2, PFN1P4, PFN1P3, PARP4P3, CYP4A27P, RP11-586K12.13, ANTXRLP1, AC144568.4, FAM3D, KRTAP5-2, ENPP7P3,
AC004381.8, KCNK4, PGBD4P3, ENPP7P4, CALML3, SERTM2, RP11-392E22.5, HNRNPA1P7, ZCCHC12, AF001550.9, CTD-2313N18.7, RP11-613H2.1, RP1-37E16.12, CTD-2207L17.1, ANKRD18CP, OR6F1, RP11-157L3.6, SI, XX-FW81066F1.2, RP3-465N24.5, INHCAP, CTD-2547E10.6, ENPP7P1, APOA4, IFITM4P,
TRGV1, CTD-2666L21.1, RFPL1, RP11-885B4.2, ARSLP1, RP11-407P15.1, RP4-614O4.11, CCDC196, RP11-119J18.1, BRINP3, AC005779.2, CHRM1, MRPL42P4, LINC00674, RP11-474N8.9, PRSS51, RP11-402G3.5, AP005242.1, RP11-343C2.9, RP11-77K12.5, ACSM4, MGAM2, RP11-6B6.3, RPS10P14, RP11-193F5.4,
RAB40AL, CTXN2, CD99P1, RP11-23J9.6, ANOS2P, CDH9, SPTLC1P1, ANKRD62P1, DUXAP8, MS4A15, RP13-210D15.4, RP11-848G14.2, AGAP13P, CLCA4, DDN, YTHDF3, COX7BP2, NBPF5P, AC000095.12, PDE4DIPP4, DASS-23B5.1, RP11-741G21.1, RP11-402G3.3, RNASE7, RP11-213G2.1,
LCT, FSTL5, MIPEPP3, VPS11, LY6D, SMURF2P1, RPS21P4, CA7, RPL7P42, RP11-157F24.1, LRRC7, RP5-937E21.8, DEFB109A, RP11-23J9.7, TMEM238L, CFAP47, UPK1A, PTP4A1P6, SRP54-AS1, RP11-605P22.1, ACMSD, AC007272.3, CSPG4P5, RP13-210D15.9, RP11-1223D19.2,
TDH, RP3-391O22.3, PPP1R2, ZP3RP, ACSM5P1, AC092835.2, RP11-330M2.4, BMS1P7, BP-2171C21.2, RP11-697N18.3, RP11-1223D19.1, NUS1P2, KCNJ4, RP11-454P7.3, HMGN2P27, SPDYE18, FAM25BP, KRT18P12, CATSPERZ, PTMAP4, SERPINA15P, RP11-55J15.2, SMIM2, ZNF705EP, HMGN2P38,
PFN1P6, TRIM31, DEFA6, EEF1DP2, GLYCAM1, SCAMP1, RP11-64D22.5, RNY4P13, RP11-403P17.5, UBE2Q2P6, LA16C-60H5.7, RP11-553K23.2, OR2A4, TRIM26BP, AC025263.3, GCSHP3, RP11-119D9.4, TPTE2P5, CKS1BP7, AC009120.3, FAM238A, CCDC175, OR8T1P, GIMD1, DEFB109D,
RP11-113C12.4, RPSAP41, FAM187B2P, BMS1P4, RP11-401E9.3, RPL13P6, DEFB131A, RP11-74C1.2, SLC17A6, CCDC192, CH17-270A2.2, RPL23AP11, NDP, AC055876.1, RP11-506K19.1, CDX1, STRIP1, AC007228.8, ALPP, AC073464.7, CCDC150P1, RP11-425L10.1, RP4-533D7.3, RP11-307N16.6, RP11-248C1.3,
RP11-795F19.5, MBL3P, OR3A3, RFPL2, UGT2B7, WASHC2FP, RP11-262H14.11, RP11-403F21.4, CTNNA2, EVX1, FAM91A3P, AC007389.1, LDC1P, BMS1P17, CR848007.2, GJA9, H3P4, RPL23AP64, RP11-686G8.1, RP11-204M4.2, RP11-369J21.13, RSU1P2, RP11-96L14.7, RP11-505K9.4, RP11-145E5.5,
LILRA4, RPL23AP34, RP11-763B22.3, AC129778.2, LYPD8, RPL23AP51, NUP210P3, ST3GAL1P1, PPP1R2P2, ERLEC1P1, GPR61, ANKFN1, RNASE3, KCNJ10, LMAN1L, RP11-1221G12.2, PTCHD3P1, CYP4F25P, PPP1R2P4, RP11-496I2.5, CCL27, KRT18P60, NR2E3, TMEM191B, KHDRBS2,
RP11-815J4.6, AP002884.2, MT1X, PCBP2, UBXN8, RPL23AP1, SLC25A24P1, RP11-481L19.3, RP3-511B24.5, OR51B5, RP11-58C22.1, RP11-727A23.1, RPL23AP53, RNASE2, OR2A1, TRGV3, RP11-322E11.6, RP11-111F5.5, MISFA, RP11-848P1.9, CTD-2104P17.1, AC096579.13, MRPS31P4, HMGB3P20, ATE1OSP

Transcription factor: HSFY2 (heat shock transcription factor Y-linked 2)
